# glomerular parietal epithelial cell differentiation

Organism: Rattus norvegicus
Source: Gene Ontology annotations
Aspect: biological process
Evidence codes: IEA electronic annotation; ISO sequence orthology; ISS sequence or structural similarity

The process in which a relatively unspecialized cell acquires specialized features of a glomerular parietal epithelial cell. Glomerular parietal epithelial cells are specialized epithelial cells that form tight junctions as a barrier to protein transport.

Genes annotated directly (2):
- Cd24 (CD24 molecule): involved in, ISS; ISO
- Prom1 (prominin 1): involved in, IEA; ISO

Further genes annotated to more specific terms (1):
Foxj1

Identifier: GO:0072139
Parent terms: is a glomerular epithelial cell differentiation
Child terms with annotated genes: glomerular parietal epithelial cell development (1)
